Organism: Caenorhabditis elegans
Source: TF2DNA, genes with a predicted binding site upstream (part 1 of 2)

Predicted targets (5479):
21ur-10032, 21ur-11407, 21ur-12337, 21ur-12508, 21ur-13395, 21ur-14777, 21ur-14945, 21ur-15312, 21ur-181, 21ur-2108, aagr-1, aagr-2, aagr-3, aak-1, aak-2, aakg-1, aat-2, aat-5, aat-7, abce-1, abcf-2, abcf-3, abf-1, abf-2, abf-5,
abhd-11.1, abhd-11.2, abhd-3.2, abhd-5.2, abt-5, abts-1, abts-2, abts-3, abu-11, abu-12, abu-2, abu-5, AC3.12, AC7.3, AC8.10, AC8.3, acbp-3, acc-2, acd-1, acd-2, acdh-1, acdh-6, acdh-7, acl-11, acl-14,
acl-3, acl-4, acl-7, acn-1, acp-3, acp-4, acp-5, acp-6, acp-7, acr-11, acr-18, acr-2, acr-9, acs-1, acs-16, acs-2, acs-4, acs-5, act-1, act-2, act-3, act-4, act-5, adbp-2, add-2,
adk-1, adm-2, adss-1, adt-1, adt-3, aex-2, affl-2, afmd-1, afmd-2, agmo-1, agr-1, ags-3, AH10.4, AH9.3, aipl-1, air-1, air-2, aka-1, akap-1, akap-17A, akir-1, akt-2, alfa-1, alg-1, alg-5,
algn-1, algn-13, algn-3, algn-6, algn-8, alh-1, alh-13, alh-4, alh-5, alkb-1, amdh-1, amn-1, ampd-1, amt-2, ani-1, ani-2, anmt-1, anmt-2, ant-1.4, aos-1, apc-1, apl-1, appg-1, apt-9, aptf-4,
apx-1, aqp-12, aqp-4, aqp-5, arcp-1, argk-1, ari-2, ark-1, arl-13, arl-8, arp-1, arrd-12, arrd-15, arrd-17, arrd-21, arrd-24, arrd-27, arrd-4, art-1, arx-4, asah-1, asd-1, asg-2, ash-2, asic-2,
asm-3, asna-2, asp-1, asp-13, asp-6, aspm-1, atad-3, atg-16.1, atg-16.2, athp-1, athp-2, atic-1, atp-3, attf-2, attf-6, atz-1, avr-14, axl-1, B0001.2, B0001.4, B0024.18, B0034.2, B0041.1, B0041.5, B0198.2,
B0205.10, B0205.8, B0207.1, B0207.10, B0207.11, B0207.6, B0212.3, B0218.7, B0228.6, B0228.7, B0228.9, B0244.11, B0244.4, B0250.7, B0250.8, B0261.6, B0273.115, B0294.1, B0303.4, B0304.2, B0304.4, B0310.1, B0336.13, B0361.11, B0393.7,
B0410.3, B0416.4, B0416.7, B0432.11, B0454.8, B0495.9, B0496.1, B0496.2, B0507.15, B0507.6, B0507.7, B0507.8, B0507.9, B0511.17, B0511.6, B0513.4, B0524.3, B0524.6, B0546.4, B0554.1, B0554.3, B0563.1, B0563.5, B0563.8, B0564.2,
bath-10, bath-2, bath-23, bath-27, bath-3, bath-30, bath-31, bath-36, bath-39, baz-2, bbln-1, bbs-1, bbs-5, bca-1, bca-2, bcas-2, bcat-1, bcl-11, bcl-7, bed-2, ben-1, best-2, best-20, best-23, best-25,
best-26, best-4, best-6, bet-1, bgnt-1.3, bgnt-1.4, bgnt-1.5, bir-1, bkip-1, bli-6, blos-7, blos-8, bltp-2, bltp-3B, bmy-1, bop-1, btb-15, btb-20, btb-9, btbz-2, btf-1, bub-1, bus-1, bus-10, bus-17,
bus-19, bus-22, bus-4, C01A2.2, C01A2.6, C01B7.3, C01B7.7, C01B9.1, C01C10.2, C01F1.5, C01G10.1, C01G10.15, C01G10.6, C01G5.4, C01G5.5, C01G6.3, C01G6.9, C02B10.3, C02B10.4, C02B4.3, C02B8.7, C02D5.2, C02D5.4, C02E7.10, C02E7.8,
C02F12.9, C02F4.4, C03A3.1, C03A3.2, C03B1.14, C03B1.2, C03B1.5, C03B8.3, C03C10.5, C03C10.9, C03D6.1, C03F11.2, C03F11.4, C03H5.5, C03H5.6, C04B4.2, C04B4.5, C04B4.6, C04C3.14, C04E12.2, C04E12.6, C04E6.4, C04E6.5, C04E7.3, C04F6.7,
C04G6.2, C04G6.4, C04G6.6, C04H4.1, C05B5.1, C05B5.12, C05C12.6, C05C8.1, C05C9.2, C05C9.3, C05D12.4, C05E11.7, C05E4.15, C05G5.1, C05G5.5, C06A1.3, C06A1.6, C06A1.7, C06A12.3, C06A5.12, C06A5.2, C06A5.8, C06B3.16, C06B8.11, C06B8.7,
C06C6.1, C06E1.11, C06E1.9, C06E2.2, C06E2.9, C06E4.2, C06E4.3, C06E4.4, C06E7.4, C06E8.5, C06G1.5, C06G3.3, C06H5.6, C07C7.1, C07G1.7, C07G3.10, C08A9.3, C08B6.14, C08E3.1, C08E3.14, C08E3.15, C08F1.6, C08F1.8, C08F11.13, C08F11.17,
C08F11.7, C08F8.3, C08G5.1, C08G5.6, C08H9.16, C09B8.8, C09B9.2, C09B9.7, C09D4.1, C09D4.4, C09D4.6, C09E7.10, C09E7.4, C09E7.7, C09E9.1, C09F12.2, C09G12.17, C09G12.5, C09G5.7, C09G9.5, C09H10.5, C09H10.9, C09H5.7, C10A4.1, C10A4.2,
C10A4.7, C10B5.3, C10C5.5, C10E2.4, C10E2.5, C10G11.8, C10H11.7, C11D2.3, C11E4.6, C11E4.7, C11E4.8, C11G10.1, C11H1.5, C12D12.3, C12D12.4, C12D5.4, C12D5.9, C13A2.4, C13F10.6, C13G3.1, C14A11.2, C14A11.9, C14A4.9, C14B1.3, C14C10.2,
C14C11.2, C14C6.12, C14C6.7, C14E2.1, C14E2.4, C14F11.7, C14H10.3, C15B12.3, C15B12.4, C15B12.8, C15C7.4, C15C7.6, C15C8.6, C15C8.7, C15C8.8, C15F1.1, C15F1.2, C15H11.1, C15H7.4, C15H9.11, C16A11.2, C16A11.3, C16A11.4, C16A3.5, C16A3.6,
C16B8.3, C16B8.4, C16C10.4, C16C10.9, C16C8.10, C16C8.20, C16C8.21, C16C8.4, C16C8.7, C16C8.8, C16C8.9, C16D9.3, C16D9.4, C16E9.2, C17A2.3, C17A2.7, C17B7.10, C17B7.12, C17B7.14, C17B7.2, C17B7.9, C17C3.2, C17C3.24, C17D12.9, C17E4.1,
C17E4.11, C17E4.19, C17E4.2, C17E4.20, C17E7.13, C17E7.4, C17F4.2, C17F4.3, C17G10.1, C17G10.3, C17H12.11, C18A11.1, C18B10.6, C18B2.3, C18D11.1, C18D11.6, C18D11.7, C18D11.9, C18D4.8, C18E3.1, C18F10.2, C18F10.9, C18G1.8, C18H2.2, C18H2.4,
C18H7.1, C18H7.12, C18H7.13, C18H9.5, C23G10.7, C23H3.9, C23H5.8, C24A11.1, C24A3.4, C24A8.5, C24A8.6, C24B5.4, C24B9.3, C24D10.5, C24F3.2, C24H10.2, C24H12.12, C24H12.4, C24H12.6, C25A8.5, C25D7.16, C25D7.9, C25F9.10, C25F9.13, C25F9.15,
C25F9.6, C25G4.2, C25H3.14, C25H3.17, C25H3.3, C26B2.7, C26B2.8, C26B9.1, C26B9.2, C26B9.3, C26B9.6, C26D10.4, C26E6.12, C26F1.1, C26F1.3, C26H9A.3, C27A2.7, C27A7.3, C27A7.5, C27B7.9, C27C12.1, C27C12.3, C27C12.4, C27C7.7, C27D6.3,
C27D9.2, C27F2.4, C27F2.7, C27F2.9, C27H2.2, C27H5.6, C28A5.6, C28C12.11, C28D4.5, C28D4.8, C28H8.3, C29F7.10, C29F7.2, C29F9.12, C29G2.6, C30A5.10, C30A5.4, C30E1.3, C30F2.2, C30F8.3, C30G12.6, C31A11.13, C31B8.2, C31B8.9, C31E10.1,
C31H1.1, C31H1.5, C31H1.7, C31H2.4, C31H5.7, C32A9.1, C32B5.13, C32B5.7, C32D5.11, C32D5.8, C33A12.3, C33A12.4, C33B4.4, C33D9.13, C33D9.6, C33F10.4, C33G3.6, C33H5.16, C34B4.3, C34B4.5, C34B7.1, C34C12.9, C34C6.3, C34C6.9, C34D1.4,
C34D10.1, C34D4.10, C34D4.2, C34D4.3, C34D4.4, C34E7.3, C34F11.2, C34F11.5, C34F6.1, C34F6.12, C34F6.9, C34H4.1, C34H4.5, C35B1.4, C35B1.8, C35B1.9, C35C5.8, C35E7.5, C36B1.13, C36B1.9, C36C5.12, C36C5.14, C36C9.4, C36C9.6, C36E6.2,
C37C3.12, C37C3.2, C37H5.13, C37H5.14, C37H5.5, C38C10.3, C38C3.6, C38C3.7, C38C6.5, C38D9.13, C39B10.1, C39B5.5, C39B5.6, C39D10.11, C39D10.5, C39E9.8, C39H7.4, C40A11.3, C40A11.4, C40C9.3, C40H1.8, C41A3.2, C41C4.9, C41D11.4, C41G11.1,
C41G6.12, C42C1.9, C43D7.7, C43E11.5, C43F9.5, C43H6.6, C44B12.3, C44B12.6, C44B12.9, C44B7.7, C44C1.6, C44C10.11, C44C10.15, C44C10.6, C44H9.5, C44H9.6, C45B2.3, C45B2.6, C45H4.14, C46A5.1, C46A5.6, C46C2.7, C46E10.8, C46E10.9, C46F11.4,
C46F4.3, C46G7.2, C46H11.2, C46H11.3, C46H11.7, C47A10.16, C47A4.5, C47D12.2, C47E12.10, C47E12.13, C47E12.9, C47E8.9, C47F8.7, C47G2.4, C48B6.9, C48E7.7, C49A1.10, C49A9.1, C49C3.11, C49C3.15, C49C8.1, C49F5.3, C49F8.1, C49G7.1, C49G7.10,
C49G9.2, C49H3.16, C50A2.3, C50C3.19, C50C3.5, C50D2.1, C50D2.10, C50D2.2, C50D2.7, C50E3.12, C50E3.6, C50E3.9, C50F2.2, C50F2.5, C50F4.1, C50F4.6, C50F4.8, C50F4.9, C50H2.5, C50H2.7, C51E3.10, C51E3.6, C52B11.4, C52B9.10, C52E4.7,
C52G5.3, C53A3.1, C53A5.13, C53A5.9, C53B7.6, C53C11.2, C53D5.1, C53D5.3, C53D5.5, C53D6.11, C53D6.8, C54C6.4, C54C8.12, C54C8.3, C54D10.10, C54E10.3, C54F6.16, C54G6.2, C54H2.4, C55A1.15, C55A1.4, C55A6.1, C55A6.3, C55B7.10, C55C3.2,
C55C3.3, C56C10.11, C56C10.6, C56C10.7, C56E10.3, C56E6.7, C56G2.5, cacn-1, cah-2, cah-5, cal-4, cal-5, cal-6, cal-8, camt-1, cank-26, capg-1, casc-3, cash-1, cat-1, cav-1, cbp-1, CC8.2, CC8.3, ccch-3,
ccep-290, ccep-97, ccf-1, ccg-1, ccm-3, ccnk-1, cct-1, cct-4, cct-6, cct-7, CD4.8, cdc-25.1, cdc-25.2, cdc-25.4, cdc-26, cdgs-1, cdh-5, cdk-1, cdk-11.1, cdk-4, cdkr-3, cdr-4, CE7X_3.1, cebp-1, cec-4,
cec-6, ced-1, ced-5, ceeh-2, ceh-100, ceh-12, ceh-14, ceh-21, ceh-32, ceh-34, ceh-36, ceh-39, ceh-51, ceh-54, ceh-58, ceh-63, ceh-7, ceh-79, ceh-8, ceh-86, ceh-93, cep-1, cepr-104.1, cepr-104.3, cert-1,
cest-12, cest-17, cest-19, cest-24, cest-27, cest-28, cest-29, cest-3, cest-6, cey-1, cey-3, cfap-20, cfh-1, cfi-1, cfim-2, cfz-2, cgef-1, chc-1, chd-3, che-11, chil-1, chil-10, chil-14, chil-19, chil-26,
chil-28, chil-3, chil-5, chk-1, chkr-2, cho-1, chs-1, chst-1, cht-1, cht-2, cht-4, chtb-1, chts-1, cil-7, cin-4, cisd-3.1, cisd-3.2, ckk-1, cks-1, cku-80, clc-11, clc-2, clc-21, clc-26, clc-3,
clc-32, clc-33, cle-1, clec-10, clec-100, clec-103, clec-106, clec-107, clec-108, clec-122, clec-124, clec-125, clec-138, clec-142, clec-146, clec-147, clec-163, clec-164, clec-167, clec-169, clec-171, clec-173, clec-176, clec-181, clec-183,
clec-188, clec-19, clec-2, clec-202, clec-205, clec-210, clec-211, clec-212, clec-217, clec-228, clec-230, clec-238, clec-239, clec-24, clec-253, clec-259, clec-260, clec-261, clec-28, clec-32, clec-38, clec-49, clec-51, clec-52, clec-59,
clec-61, clec-7, clec-79, clec-80, clec-83, clec-87, clec-88, clec-92, clh-1, clh-3, clip-1, clk-2, cln-3.1, clp-7, clp-9, clpr-2, cls-1, cls-3, clsp-1, clx-1, cmk-1, cnc-1, cnc-5, cnnm-3, cnnm-5,
cnt-2, cnx-1, coa-3, cogc-2, cogc-3, cogc-4, cogc-6, cogc-8, col-103, col-106, col-109, col-110, col-113, col-114, col-117, col-129, col-141, col-150, col-157, col-160, col-168, col-169, col-171, col-172, col-174,
col-179, col-180, col-182, col-185, col-186, col-19, col-3, col-39, col-45, col-53, col-55, col-61, col-63, col-65, col-68, col-69, col-71, col-85, col-87, col-91, comt-4, copd-1, cope-1, copg-1, cox-19,
cox-5A, cox-6A, cpd-2, cpf-1, cpf-2, cpg-1, cpg-22, cpg-8, cpi-1, cpi-2, cpl-1, cpn-1, cpn-2, cpt-2, cpt-5, cpx-2, cra-1, crh-1, crim-1, crml-1, crn-3, crn-4, crn-5, crn-6, csk-1,
csn-3, csn-6, csnk-1, csp-1, csp-2, csr-1, ctbp-1, cTel3X.1, cth-1, cth-2, ctl-3, ctps-1, cts-1, ctsa-4.2, cubn-1, cuc-1, cul-3, cul-6, cup-14, cup-15, cup-2, cut-1, cut-2, cut-3, cut-5,
cuti-1, cutl-17, cutl-19, cutl-23, cutl-24, cutl-29, cutl-3, cwc-15, cwp-1, cwp-2, cwp-3, cwp-4, cwp-5, cya-1, cyk-1, cyn-11, cyn-16, cyn-17, cyn-3, cyn-4, cyn-8, cyp-13A10, cyp-13A2, cyp-13A4, cyp-13B1,
cyp-13B2, cyp-29A2, cyp-29A4, cyp-31A2, cyp-31A3, cyp-33C12, cyp-33C3, cyp-33C9, cyp-33E1, cyp-33E2, cyp-34A10, cyp-34A2, cyp-34A5, cyp-35A2, cysl-1, cysl-2, cysl-3, cysl-4, D1005.2, D1007.10, D1007.4, D1007.8, D1022.3, D1025.11, D1046.2,
D1054.19, D1069.3, D1086.1, D1086.12, D1086.19, D1086.2, D1086.9, D2007.2, D2007.3, D2023.3, D2023.4, D2092.10, dac-1, daf-12, daf-15, daf-25, daf-3, daf-4, daf-41, daf-42, daf-8, daf-9, dao-6, dap-3, dbd-15,
dbd-16, dbd-19, dbd-5, dbd-6, dbd-9, dbr-1, DC2.5, dct-11, ddb-1, ddl-1, ddl-3, ddn-3, ddo-3, ddp-1, ddr-1, ddx-10, ddx-17, ddx-23, dec-7, deg-1, deg-3, degl-1, del-3, del-4, del-6,
del-9, dep-1, der-2, des-2, dgk-3, dgn-3, DH11.5, dhc-3, dhcr-7, dhhc-12, dhhc-13, dhhc-14, dhhc-2, dhhc-4, dhhc-6, dhhc-9, dhps-1, dhs-11, dhs-19, dhs-2, dhs-22, dhs-23, dhs-26, dhs-27, dhs-28,
dhs-3, dhsl-4, dif-1, dim-1, dis-3, dkf-1, dkf-2, dlat-2, dlc-5, dld-1, dlg-1, dlgr-1, dlhd-1, dli-1, dlk-1, dmd-10, dmd-5, dmd-8, dmd-9, dmsr-10, dmsr-11, dmsr-9, dnbp-1, dnc-1, dnc-2,
dnc-4, dnc-5, dnj-10, dnj-16, dnj-18, dnj-2, dnj-20, dnj-24, dnj-25, dnj-26, dnj-28, dnj-30, dnj-8, dnpp-1, dnsn-1, dod-23, dod-24, dop-5, dos-1, dos-2, dpf-3, dph-6, dpy-13, dpy-14, dpy-19,
dpy-22, dpy-23, dpy-26, dre-1, drh-1, dro-1, droe-8, drp-1, drr-2, dsc-4, dsh-1, dsh-2, dsl-3, dss-1, duo-2, duxl-1, dyf-6, dyla-1, E01G6.1, E02A10.3, E02H1.1, E02H4.7, E02H9.7, E03H4.2, E03H4.8,
E04D5.4, E04F6.4, E04F6.8, eakr-3, eat-17, ebp-1, ebp-3, ech-7, ech-9, ecps-1, eea-1, EEED8.13, EEED8.14, EEED8.18, EEED8.3, eef-1A.2, eef-1B.1, eef-1B.2, eef-2, eel-1, efl-1, efl-2, efr-3, efsc-1, egc-3,
egg-4, egl-15, egl-30, egl-8, egl-9, ehn-3, ehs-1, eif-1, eif-1.A, eif-2alpha, eif-2Balpha, eif-2beta, eif-2D, eif-3.D, eif-3.H, eif-3.I, eif-6, ekl-6, elb-1, elc-1, elf-1, elk-2, elo-3, elo-4, elo-9,
elt-1, elt-4, emb-30, emb-8, emc-6, eme-1, emr-1, emre-1, end-1, enee-1, eng-1, enol-1, enri-1, enri-2, ensh-1, ent-6, enu-3.1, enu-3.3, enu-3.4, enu-3.5, enu-3.6, eol-1, epc-1, epg-3, epg-6,
epg-8, epg-9, epic-2, epn-1, eps-8, erfa-1, erg-28, ergo-1, eri-3, eri-6, eri-7, eri-9, erp-44.1, erp-44.2, ess-2, etfr-1, ets-10, ets-4, eva-1, evl-20, exc-1, exc-13, exc-7, exos-4.1, exp-1,
exp-2, F01D4.5, F01D5.5, F01E11.17, F01F1.11, F01F1.14, F01F1.15, F01G10.4, F01G10.5, F01G10.6, F01G10.9, F01G12.18, F01G12.6, F01G4.4, F01G4.6, F02C12.3, F02C9.1, F02D10.6, F02D8.1, F02E11.4, F02E9.5, F02H6.3, F02H6.71, F07A5.4, F07B10.7,
F07B7.13, F07B7.14, F07C3.9, F07C4.11, F07G6.10, F07G6.2, F07G6.3, F07G6.9, F07H5.13, F08A8.5, F08A8.8, F08B4.3, F08C6.5, F08D12.12, F08F8.7, F08F8.9, F08G12.11, F08G12.3, F08G2.4, F08G2.7, F08G2.8, F08G5.3, F09A5.3, F09B9.4, F09C6.13,
F09D12.2, F09E10.6, F09E5.11, F09E5.8, F09F9.1, F09G2.1, F09G2.8, F10C1.8, F10D11.5, F10D11.6, F10D7.4, F10D7.5, F10E7.6, F10E9.1, F10E9.10, F10E9.2, F10E9.4, F10E9.5, F10G2.2, F10G2.4, F11A1.2, F11A10.5, F11A5.16, F11A5.6, F11C7.6,
F11C7.7, F11D11.6, F11E6.11, F11E6.9, F11F1.1, F11G11.13, F12E12.3, F12E12.6, F13A2.2, F13A2.3, F13A2.4, F13A2.5, F13A7.12, F13B12.1, F13B12.4, F13B12.6, F13C5.1, F13C5.5, F13D11.3, F13D12.3, F13D2.1, F13E9.11, F13E9.9, F13G3.12, F13G3.6,
F13G3.7, F13H8.12, F14B6.2, F14B6.3, F14B6.4, F14B8.4, F14B8.5, F14D2.11, F14D2.8, F14D7.12, F14D7.3, F14D7.8, F14E5.2, F14E5.8, F14F3.4, F14F8.14, F14F9.8, F14H12.6, F15B10.3, F15B9.6, F15D3.4, F15D3.5, F15D4.4, F15G9.1, F15G9.3,
F15G9.6, F15H10.5, F15H10.7, F16A11.1, F16B12.6, F16B12.7, F16B4.7, F16F9.1, F16G10.1, F16G10.10, F16G10.13, F16G10.2, F16G10.5, F16G10.6, F16H6.10, F16H6.4, F16H6.9, F17A9.4, F17A9.5, F17C11.6, F17E9.15, F17E9.3, F17H10.2, F18A11.2, F18A11.3,
F18A11.5, F18C5.10, F18C5.5, F18E3.11, F18E9.4, F19B10.1, F19B10.10, F19B10.3, F19B2.7, F19C6.5, F19C7.3, F19C7.4, F19C7.5, F19G12.1, F19G12.11, F19G12.2, F19G12.4, F19G12.8, F19H6.5, F20B6.6, F20D6.1, F20D6.12, F20D6.5, F20D6.6, F20E11.17,
F20E11.7, F21C10.11, F21C10.7, F21D12.2, F21D5.4, F21D5.6, F21D5.7, F21D9.4, F21F12.1, F21F3.6, F21F3.7, F21F8.5, F21G4.1, F22B3.10, F22B5.6, F22B7.1, F22B7.3, F22B7.9, F22B8.3, F22B8.7, F22D3.4, F22D3.5, F22E5.12, F22E5.2, F22E5.20,
F22E5.21, F22E5.7, F22E5.8, F22F7.2, F22G12.3, F22H10.1, F23A7.3, F23B12.7, F23C8.13, F23D12.11, F23D12.8, F23F1.10, F23F12.12, F23F12.3, F23H11.4, F23H12.3, F23H12.5, F23H12.7, F25A2.1, F25G6.9, F25H2.12, F25H5.2, F26A1.14, F26A1.3, F26A1.4,
F26A1.6, F26A3.4, F26A3.7, F26B1.1, F26C11.3, F26D10.13, F26D11.2, F26E4.2, F26E4.3, F26E4.7, F26F12.3, F26F12.8, F26F2.1, F26F2.11, F26F2.2, F26F2.4, F26F2.9, F26F4.6, F26F4.8, F26G1.2, F26G1.3, F26H9.5, F27B3.6, F27C1.2, F27C1.3,
F27D4.6, F27D4.7, F27D9.3, F27D9.4, F27E5.3, F27E5.5, F28A10.1, F28A10.2, F28A10.4, F28A10.8, F28B3.10, F28B4.4, F28C1.1, F28F5.4, F28F9.2, F28F9.3, F28G4.2, F28G4.3, F28G4.4, F28H6.6, F29B9.11, F29C4.4, F29D10.2, F29G9.1, F30A10.13,
F30A10.3, F30F8.1, F30F8.9, F30H5.3, F31A3.3, F31A3.5, F31B9.2, F31D4.5, F31D4.8, F31D5.2, F31E3.12, F31F4.1, F31F4.11, F31F6.1, F32A11.1, F32B4.2, F32B4.5, F32B4.8, F32B5.6, F32B6.4, F32D1.7, F32D8.13, F32D8.2, F32D8.7, F32G8.3,
F32H2.10, F32H2.12, F32H2.7, F32H5.1, F33D11.1, F33D11.2, F33D11.7, F33D4.6, F33E2.10, F33E2.5, F33G12.7, F34D10.8, F34D10.9, F34D6.1, F35A5.8, F35B12.10, F35B3.7, F35D11.4, F35D2.1, F35D2.3, F35E12.10, F35E8.4, F35F10.5, F35G12.5, F35G2.3,
F35H10.6, F35H12.5, F35H12.6, F35H8.1, F36A2.10, F36A2.11, F36A2.12, F36A4.1, F36A4.2, F36D1.12, F36D1.13, F36D1.14, F36D1.4, F36D1.6, F36D1.8, F36D3.14, F36D3.16, F36D4.4, F36D4.5, F36G3.1, F36G9.3, F36G9.7, F36H1.12, F36H12.17, F36H12.5,
F36H12.9, F36H5.10, F36H5.13, F36H5.14, F36H5.9, F37A4.1, F37A8.2, F37B12.3, F37B4.10, F37C12.10, F37D6.3, F38A5.8, F38B2.3, F38B2.6, F38C2.4, F38E1.6, F38E9.1, F39D8.3, F39F10.5, F40A3.4, F40A3.7, F40B5.2, F40C5.1, F40F12.9, F40F8.3,
F40F8.5, F40G12.11, F40G12.4, F40G9.14, F41B4.1, F41B4.3, F41C3.11, F41C3.6, F41C6.3, F41C6.6, F41D3.9, F41G3.10, F41G3.2, F41G3.21, F41G3.5, F41G3.6, F41G4.5, F41H8.2, F42A10.5, F42A10.6, F42A6.2, F42A8.1, F42A9.6, F42A9.8, F42E11.3,
F42G2.5, F42G8.8, F43C11.1, F43C11.6, F43D2.6, F43E2.9, F43G6.10, F43G6.4, F43G9.21, F43G9.8, F43H9.3, F44B9.10, F44B9.8, F44D12.2, F44D12.6, F44D12.8, F44E2.7, F44E2.9, F44E5.1, F44E5.3, F44E7.4, F44E7.5, F44E7.7, F44G3.7, F45D11.1,
F45D3.2, F45D3.4, F45E1.4, F45E1.5, F45E10.2, F45E4.5, F46A8.4, F46A8.5, F46A8.6, F46A8.7, F46A8.8, F46A9.1, F46B3.1, F46B3.23, F46B3.7, F46B6.4, F46C3.7, F46C5.9, F46C8.1, F46E10.2, F46F11.1, F46F11.7, F46F11.8, F46F2.4, F46F5.10,
F46F5.12, F46F5.14, F46F5.8, F46G10.4, F46H5.3, F46H6.5, F47B10.6, F47B10.8, F47B3.3, F47B7.3, F47B8.2, F47B8.3, F47C12.7, F47F2.1, F47F2.3, F47G4.5, F47H4.2, F48A9.2, F48B9.8, F48C1.5, F48C5.2, F48E3.2, F48E8.4, F48G7.12, F48G7.9,
F49C12.12, F49C12.9, F49C5.10, F49C5.12, F49C5.3, F49C5.5, F49C5.9, F49E11.7, F49F1.10, F49F1.5, F49F1.8, F49H12.4, F49H6.12, F49H6.15, F49H6.17, F49H6.8, F52A8.1, F52A8.3, F52B10.3, F52B11.5, F52B5.2, F52C6.4, F52C9.3, F52C9.5, F52D10.6,
F52D2.7, F52E4.5, F52F10.2, F52F12.8, F52G3.1, F52G3.5, F52H2.3, F52H3.6, F53A2.1, F53B1.9, F53B6.5, F53C11.4, F53C3.3, F53C3.7, F53E10.5, F53F1.6, F53F10.8, F53F4.16, F53G12.9, F54A3.6, F54B3.1, F54B8.1, F54C8.6, F54C9.7, F54D10.5,
F54D12.1, F54D12.4, F54D12.8, F54D5.17, F54D5.2, F54D5.7, F54F12.2, F54F2.9, F54F7.2, F54F7.9, F54H5.2, F54H5.3, F54H5.5, F55A11.6, F55A12.5, F55A4.4, F55B12.10, F55C12.4, F55C9.11, F55E10.1, F55E10.2, F55F10.3, F55F3.4, F55F8.8, F55G1.6,
F55G1.7, F55G7.1, F55G7.3, F55H2.5, F56A11.4, F56A11.6, F56A11.7, F56A4.10, F56A4.12, F56A4.3, F56A8.8, F56B3.3, F56B3.9, F56C3.1, F56C3.10, F56C3.7, F56C3.9, F56C4.4, F56D2.8, F56D3.1, F56D5.2, F56D6.12, F56D6.9, F56F10.2, F56H1.10,
F56H11.2, F56H6.1, F56H6.2, F56H9.8, F57A8.1, F57A8.10, F57C2.4, F57E7.4, F57F4.2, F57G4.10, F58A3.3, F58A6.5, F58B4.7, F58D12.1, F58D2.5, F58D5.3, F58D5.9, F58E2.5, F58E6.5, F58E6.8, F58F12.2, F58F6.5, F58F9.6, F58F9.8, F58F9.9,
F58G1.7, F58G11.4, F58G6.7, F58H1.2, F58H7.1, F59A1.12, F59A1.16, F59A2.2, F59A3.12, F59A3.13, F59A3.2, F59B1.10, F59B1.6, F59B1.8, F59B10.2, F59B10.5, F59B2.12, F59B2.8, F59B8.1, F59C6.12, F59C6.18, F59E12.3, F59E12.6, faah-5, fah-1,
famp-1, far-3, farl-11, fars-1, fat-1, fat-3, fat-4, fat-5, fbxa-102, fbxa-105, fbxa-106, fbxa-107, fbxa-111, fbxa-118, fbxa-127, fbxa-128, fbxa-135, fbxa-14, fbxa-142, fbxa-143, fbxa-147, fbxa-150, fbxa-151, fbxa-153, fbxa-156,
fbxa-159, fbxa-16, fbxa-161, fbxa-164, fbxa-165, fbxa-168, fbxa-170, fbxa-174, fbxa-183, fbxa-194, fbxa-211, fbxa-213, fbxa-216, fbxa-223, fbxa-26, fbxa-27, fbxa-29, fbxa-31, fbxa-32, fbxa-37, fbxa-39, fbxa-4, fbxa-50, fbxa-51, fbxa-52,
fbxa-64, fbxa-65, fbxa-69, fbxa-71, fbxa-72, fbxa-73, fbxa-74, fbxa-78, fbxa-80, fbxa-81, fbxa-83, fbxa-84, fbxa-85, fbxa-89, fbxa-90, fbxb-100, fbxb-104, fbxb-105, fbxb-112, fbxb-13, fbxb-15, fbxb-17, fbxb-21, fbxb-24, fbxb-29,
fbxb-32, fbxb-36, fbxb-39, fbxb-41, fbxb-44, fbxb-45, fbxb-51, fbxb-52, fbxb-56, fbxb-57, fbxb-58, fbxb-6, fbxb-60, fbxb-66, fbxb-67, fbxb-68, fbxb-78, fbxb-86, fbxb-91, fbxb-93, fbxb-98, fbxc-14, fbxc-22, fbxc-25, fbxc-29,
fbxc-38, fbxc-42, fbxc-47, fbxc-50, fbxl-3, fbxl-5, fcho-1, feh-1, fem-1, fer-1, fhip-1, figl-1, fil-2, fip-1, fipr-1, fipr-11, fipr-12, fipr-15, fipr-19, fipr-4, fis-1, fkb-1, fkb-3, fkb-7, fld-1,
fli-1, fln-2, flp-15, flp-19, flp-2, flp-22, flp-23, flp-27, flp-3, flp-33, flp-34, flp-4, flp-5, flp-7, fncm-1, fnip-2, fnta-1, fog-2, fos-1, fre-1, frg-1, frm-1, frm-4, frm-5.1, frpr-1,
frpr-14, frpr-19, ftn-2, ftr-1, fubl-1, fut-1, gad-1, gad-2, gadr-4, gadr-5, gakh-1, gap-3, gar-1, gar-2, gba-1, gba-4, gbf-1, gbh-1, gcc-1, gcl-1, gcn-2, gcp-2.1, gcp-2.3, gcy-14, gcy-17,
gcy-28, gcy-33, gcy-4, gcy-5, gda-1, gdh-1, gei-13, gei-18, gei-4, gei-6, gem-1, gen-1, gex-4, gex-5, gfat-2, gfrl-1, gid-1, gid-2, gid-7, gip-2, gipc-2, gla-3, glam-3, glam-4, glb-19,
glb-2, glb-21, glb-22, glb-23, glb-26, glb-29, glb-34, glb-4, glb-5, glb-6, glb-8, glc-1, glc-4, glct-5, gld-2, gldi-1, gldi-2, gldi-4, glf-1, glo-4, glr-1, glr-10, glr-5, glr-8, glt-1,
gly-12, gly-21, gmap-1, gmap-2, gmap-3, gmd-2, gmeb-2, gmeb-3, gna-1, gnrr-1, gnrr-5, goa-1, golg-5, gon-1, got-1.1, gpa-10, gpa-13, gpa-4, gpa-5, gpc-2, gpch-1, gpd-2, gpd-3, gphr-1, gpi-1,
gpla-1, gpr-1, gpx-4, gpx-7, gras-1, grd-1, grd-10, grd-13, grd-5, grd-9, grdn-1, grl-1, grl-10, grl-12, grl-15, grl-16, grl-18, grl-23, grl-31, grl-5, grl-7, grl-9, gsnl-1, gspd-1, gst-10,
gst-18, gst-21, gst-24, gst-26, gst-29, gst-42, gst-44, gstk-1, gstk-2, gtap-2, gtbp-1, gtf-2F1, gtf-2H2C, gtl-1, gtnt-14, gtnt-17, gtnt-26, gtnt-27, gtnt-31, gtnt-4, gtnt-41, gtnt-42, gtnt-45, gtnt-5, gtnt-53,
gtnt-58, gtnt-6, gyg-1, gyg-2, H01G02.4, H03G16.1, H04D03.2, H04D03.4, H05C05.1, H06H21.36, H06H21.8, H06I04.5, H06I04.6, H08J19.1, H10E21.4, H12D21.9, H14A12.3, H14A12.5, H14N18.2, H17B01.2, H19J13.2, H23N18.5, H24K24.2, H25K10.1, H25K10.2,
H28G03.3, H31B20.2, H31G24.3, H32K16.2, H34I24.1, H35B03.1, H38K22.4, H38K22.7, H39E23.2, H39E23.3, H40L08.1, H41C03.1, H41C03.2, H42K12.3, H43E16.1, hacd-1, hadb-1, haf-6, haf-8, ham-1, ham-2, hars-1, hasp-2, hat-1, hcf-1,
hcp-1, hcp-3, hcp-4, hcp-6, hda-1, hda-3, hda-4, heh-1, hen-1, heri-1, hgo-1, hgrs-1, hhat-1, hic-1, hid-1, hif-1, hil-7, him-14, him-4, him-5, hir-1, hira-1, his-11, his-15, his-16,
his-24, his-34, his-37, his-42, his-44, his-45, his-46, his-47, his-48, his-55, his-56, his-57, his-58, his-60, his-61, his-62, his-63, his-64, his-65, his-66, his-67, his-68, his-72, hizr-1, hlh-1,
hlh-10, hlh-13, hlh-26, hlh-30, hlh-33, hmbx-1, hmg-1.1, hmg-1.2, hmg-11, hmit-1.2, hmp-1, homt-1, hpk-1, hpo-11, hpo-15, hpo-2, hpo-28, hpo-32, hpo-37, hpo-6, hpo-7, hpo-9, hpr-17, hrde-4, hrg-10,
hrg-11.2, hrg-13, hrg-14, hrg-6, hrpa-1, hrpf-2, hrpk-1, hrpr-1, hsb-1, hsd-1, hse-5, hsp-1, hsp-110, hsp-12.1, hsp-12.2, hsp-3, hsp-60, hsp-70, hsr-9, hst-2, hst-6, htas-1, hum-10, hum-2, hum-6,
hyls-1, icd-1, icd-2, icp-1, idh-1, idha-1, idhg-2, idpa-1, idpb-2, idpb-4, idpc-3, idpc-4, idpp-1, idpp-11, idpp-13, idpp-4, idpp-5, ifa-1, ifa-3, ifc-2, ifd-1, ifd-2, ife-2, ife-4, iff-1,
ift-20, ift-43, ift-81, ifta-1, ifta-2, igcm-1, igcm-2, igeg-2, iglr-1, ilcr-2, ile-1, ima-3, imb-3, immp-2, ins-18, ins-22, ins-27, ins-36, ins-37, ins-6, ins-9, intk-1, ints-13, ints-2, ints-8,
inx-11, inx-19, inx-5, ipla-2, ipla-3, ippk-1, irg-2, irg-5, irg-6, irk-2, irld-11, irld-12, irld-13, irld-14, irld-15, irld-22, irld-24, irld-27, irld-3, irld-34, irld-39, irld-40, irld-42, irld-49, irld-51,
irld-57, irld-65, irld-67, isp-1, itm-2, itr-1, itsn-1, ivns-1, jbts-14, JC8.16, jip-1, jmjc-1, jmjd-2, jmjd-3.2, josd-1, jtr-1, jun-1, K01A12.3, K01A2.12, K01A2.9, K01C8.2, K01D12.15, K01D12.5, K01D12.8, K01D12.9,
K01F9.2, K02A2.1, K02A2.5, K02A6.3, K02B12.2, K02D3.2, K02E11.3, K02E11.5, K02F2.5, K02G10.15, K03A11.1, K03A11.6, K03B8.4, K03C7.3, K03D3.5, K03H1.9, K03H6.5, K04A8.2, K04C1.2, K04C1.3, K04C1.5, K04C2.3, K04C2.5, K04C2.7, K04F10.7,
K04G11.3, K04H8.2, K05C4.7, K05F6.14, K06A5.2, K06A9.2, K06A9.3, K06G5.3, K06H6.1, K06H6.2, K06H6.5, K06H6.6, K06H7.2, K07A1.1, K07A1.3, K07A12.8, K07C5.13, K07E3.1, K07E3.2, K07E8.1, K07F5.16, K07F5.6, K07F5.7, K07G6.1, K07H8.7,
K08A2.2, K08B12.1, K08B5.1, K08C9.10, K08C9.5, K08C9.7, K08D10.11, K08D12.8, K08D8.1, K08D8.11, K08D8.4, K08D8.5, K08D8.6, K08E4.2, K08E4.3, K08E4.4, K08E5.1, K08F4.3, K08F9.4, K08H2.2, K08H2.3, K08H2.4, K09B11.5, K09C4.4, K09C4.9,
K09C6.2, K09C6.9, K09C8.8, K09C8.9, K09D9.11, K09D9.12, K09E3.7, K09E9.4, K09F6.3, K09F6.7, K09G1.3, K09H11.6, K09H9.9, K10B3.5, K10B4.3, K10C2.2, K10C3.5, K10C8.4, K10D11.6, K10G4.3, K10G4.5, K10H10.4, K11D12.12, K11D12.6, K11D9.3,
K11E8.7, K11G9.5, K11H12.1, K11H12.10, K11H12.3, K11H12.4, K11H12.6, K11H12.7, K11H3.4, K12B6.11, K12B6.4, K12B6.9, K12C11.1, K12C11.5, K12H6.2, K12H6.4, K12H6.5, kal-1, kars-1, kbp-2, kbp-3, kbp-4, kbrl-1, kca-1, kcc-2,
kcmf-1, kcnl-1, kcnl-3, kdin-1, kin-20, kin-23, kin-24, kin-26, kin-29, kin-33, kin-35, kin-6, kin-9, klo-1, klo-2, klp-12, klp-19, klp-6, klu-2, kola-2, kola-3, kola-4, kreg-1, krr-1, ksr-1,
ksr-2, kup-1, kvs-3, kxd-1, kynu-1, lact-3, laf-1, lat-1, latd-1, lbp-3, lbp-6, lec-6, lec-7, lem-3, leo-1, let-19, let-355, let-418, let-49, let-502, let-611, let-630, let-716, let-754, let-805,
let-92, let-99, lev-1, lev-11, lgc-13, lgc-27, lgc-35, lgc-37, lgc-39, lgc-44, lgc-48, lgc-51, lgc-6, lgg-2, lgl-1, lhpp-1, lido-1, lido-14, lido-16, lido-17, lido-18, lido-9, lig-4, lin-10, lin-12,
lin-14, lin-15A, lin-17, lin-18, lin-29, lin-32, lin-35, lin-36, lin-42, lin-48, lin-49, lin-53, lin-59, linc-29, linc-4, lip-1, lipl-1, lipl-2, lipl-5, lipl-6, lips-10, lips-12, lips-5, lipt-1, lir-1

Transcription factor: dpy-27 (Chromosome condensation protein dpy-27)
